Compound: DAPHNETIN
Species: Homo sapiens
Database: DGIdb

Targets (9):
- ALOX15 (arachidonate 15-lipoxygenase): DTC
- APEX1 (apurinic/apyrimidinic endodeoxyribonuclease 1): DTC
- EHMT2 (euchromatic histone lysine methyltransferase 2): DTC
- FEN1 (flap structure-specific endonuclease 1): DTC
- HSPA5 (heat shock protein family A (Hsp70) member 5): DTC
- KDM4E (lysine demethylase 4E): DTC
- POLB (DNA polymerase beta): DTC
- POLI (DNA polymerase iota): DTC
- POLK (DNA polymerase kappa): DTC
